alpha-1,4-glucan glucosyltransferase (UDP-glucose donor) activity
Drosophila melanogaster, Gene Ontology annotations

Catalysis of the reaction: [(1->4)-alpha-D-glucosyl](n) + UDP-alpha-D-glucose = [(1->4)-alpha-D-glucosyl](n+1) + H+ + UDP.

Identifier: GO:0004373
Synonyms: glycogen (starch) synthetase activity; glyucogen (starch) synthase activity
Parent terms: is a alpha-1,4-glucan glucosyltransferase (NDP-glucose donor) activity; is a UDP-glucosyltransferase activity
Aspect: molecular function
Evidence codes: IBA biological aspect of ancestor; IDA direct assay; IEA electronic annotation; IMP mutant phenotype; ISS sequence or structural similarity

Genes annotated directly (1):
- Glys (Glycogen synthase): enables, IDA PMID:2121604; IMP (part of glycogen biosynthetic process) PMID:30918052; IMP PMID:40261604; IEA; 2 more
